Organism: Homo sapiens
Source: Enrichr library Jensen COMPARTMENTS
Set type: proteins located in a subcellular compartment
Resource: http://compartments.jensenlab.org/

Genes (51):
- MT-TG (mitochondrially encoded tRNA glycine)
- GLUL (glutamate-ammonia ligase)
- GRIK4 (glutamate ionotropic receptor kainate type subunit 4)
- CBX8 (chromobox 8)
- EPHA2 (EPH receptor A2)
- TXK (TXK tyrosine kinase)
- MIPEP (mitochondrial intermediate peptidase)
- CLPP (caseinolytic mitochondrial matrix peptidase proteolytic subunit)
- GSX1 (GS homeobox 1)
- FAAH (fatty acid amide hydrolase)
- UQCRFS1 (ubiquinol-cytochrome c reductase, Rieske iron-sulfur polypeptide 1)
- SAMHD1 (SAM and HD domain containing deoxynucleoside triphosphate triphosphohydrolase 1)
- EFS (embryonal Fyn-associated substrate)
- ATP23 (ATP23 metallopeptidase and ATP synthase assembly factor homolog)
- XPNPEP3 (X-prolyl aminopeptidase 3)
- STRBP (spermatid perinuclear RNA binding protein)
- CFAP97 (cilia and flagella associated protein 97)
- CPA1 (carboxypeptidase A1)
- HSPA6 (heat shock protein family A (Hsp70) member 6)
- ATP7A (ATPase copper transporting alpha)
- ALDH18A1 (aldehyde dehydrogenase 18 family member A1)
- UNK (unk zinc finger)
- CYP26A1 (cytochrome P450 family 26 subfamily A member 1)
- HTRA1 (HtrA serine peptidase 1)
- SRRM1 (serine and arginine repetitive matrix 1)
- BFSP2 (beaded filament structural protein 2)
- SLCO2A1 (solute carrier organic anion transporter family member 2A1)
- ARPP21 (cAMP regulated phosphoprotein 21)
- SF1 (splicing factor 1)
- VSIR (V-set immunoregulatory receptor)
- PYCR1 (pyrroline-5-carboxylate reductase 1)
- SH2D1A (SH2 domain containing 1A)
- ANGPTL6 (angiopoietin like 6)
- FDXR (ferredoxin reductase)
- SPX (spexin hormone)
- CPA2 (carboxypeptidase A2)
- FES (FES proto-oncogene, tyrosine kinase)
- SH3TC2 (SH3 domain and tetratricopeptide repeats 2)
- MT-CYB (mitochondrially encoded cytochrome b)
- GRIK5 (glutamate ionotropic receptor kainate type subunit 5)
- HCFC1 (host cell factor C1)
- RPL24 (ribosomal protein L24)
- SPTA1 (spectrin alpha, erythrocytic 1)
- YME1L1 (YME1 like 1 ATPase)
- PDCD6IP (programmed cell death 6 interacting protein)
- PRDM10 (PR/SET domain 10)
- MT-TE (mitochondrially encoded tRNA glutamic acid)
- HADHA (hydroxyacyl-CoA dehydrogenase trifunctional multienzyme complex subunit alpha)
- CYP24A1 (cytochrome P450 family 24 subfamily A member 1)
- TYRP1 (tyrosinase related protein 1)
- PHIP (PHIP subunit of CUL4-Ring ligase complex)

Gene list: Photosystem II reaction center
